cellular response to lipoteichoic acid
Bos taurus, Gene Ontology annotations

Any process that results in a change in state or activity of a cell (in terms of movement, secretion, enzyme production, gene expression, etc.) as a result of a lipoteichoic acid stimulus; lipoteichoic acid is a major component of the cell wall of gram-positive bacteria and typically consists of a chain of glycerol-phosphate repeating units linked to a glycolipid anchor.

Identifier: GO:0071223
Synonyms: cellular response to LTA
Parent terms: is a response to lipoteichoic acid; is a cellular response to molecule of bacterial origin; is a cellular response to oxygen-containing compound
Aspect: biological process
Evidence codes: IEA electronic annotation

Genes annotated directly (1):
- RELA (RELA proto-oncogene, NF-kB subunit): involved in, IEA
